curcumin BOSS
Homo sapiens, Enrichr library DSigDB

Set type: genes related to a drug: targets, kinase assay hits, perturbation signatures and literature links
Resource: http://tanlab.ucdenver.edu/DSigDB/DSigDBv1.0/

Genes (257):
AATF, ABCA1, ABCC10, ABCG2, ABHD5, ACE, ACHE, ACIN1, ACKR5, AKR1B1, ALB, ALDH1A1, ALOX5, ALPL, APLNR, APP, AR, ARHGEF7, ATG4B, ATP1B1, ATP8A2, AURKB, AVPR1A, AWAT2, BAZ2B,
BCL2, BCL2L1, BDNF-AS, BTF3P11, CACNA1H, CASP3, CASP8, CASP9, CBL, CBR3, CBX8, CCN2, CCNB1, CCR6, CD4, CD44, CD8A, CDH2, CDK1, CDK2, CDK4, CDKN2A, CDT1, CEACAM1, CEBPZ,
CHRM1, CHUK, CLK3, CRHBP, CRHR2, CSH1, CSN2, CSNK1G1, CSNK1G2, CYBB, CYCS, CYGB, CYLD, CYP19A1, CYP2C8, CYP3A4, DAND5, DDR2, DECR1, DHFR, DIANPH, DNMT1, DRD1, DRD2, DSC2,
EDN1, EGF, EGFR, EIF4A1, ELF3, EP300, EPHB2, ERBB2, ESR1, ESR2, F9, FLT4, FN1, FOXO1, FOXO3, GCG, GCH1, GCK, GEM, GFAP, GINS1, GLI2, GMNN, GNA15, GP6,
GPX1, GSTK1, GYPE, H2AX, HBB, HCRTR1, HDAC2, HEBP1, HFE, HLP, HMGB1, HMOX1, HPGD, HSD17B10, HSPA4, HSPA5, HSPB1, HSPB2, ICAM1, IDE, IFNA1, IL10, IL13, IL1B, IL2,
IL27, IL2RA, IL4, IL6, INS, INSR, IRF6, IRS4, ISYNA1, JAK2, JUP, KCNH2, KDM4E, KEAP1, KRT10, LCN1, LDHA, LEP, LNPEP, MAOB, MAP1LC3A, MAP4K2, MAPK1, MAPK3, MAPK8,
MAPT, MCL1, MCOLN1, MDM2, MDM4, MIR21, MMP13, MMP2, MMP3, MMP9, MMRN1, MPO, MRGPRX1, MTOR, MTR, MXD3, MYC, NFE2L2, NFKB1, NFKB2, NLRP1, NOD2, NOS3, NR3C1, NSG1,
OPTN, OXTR, PAFAH1B3, PAK3, PAK4, PALS2, PARP2, PAX3, PCNA, PDSS1, PDXP, PGP, PHETA1, PIM1, PIM2, PLAT, PLIN1, PLIN5, PLXNA3, PNPLA3, POLD4, PPARG, PRDX1, PRDX5, PRRT2,
PTEN, PTGER2, PTGS1, PTK2B, RAC3, RELA, REXO1L1P, RHO, RIPK2, RNASEH2A, ROCK1, ROS1, SCARNA5, SERPINB2, SETD2, SGSM3, SIRT1, SLC17A5, SLC25A16, SLC25A20, SLC26A1, SLC7A1, SLK, SMAD2, SOD1,
ST3GAL4, STAT3, STK33, TAAR1, TACR2, TAOK1, TAS2R62P, TCOF1, TDP1, TIMM8A, TLR2, TLR4, TLR9, TNF, TNFRSF10B, TNNC1, TNNI3, TNNT2, TP53, TRAPPC9, TRHR, TSC1, TUBE1, TXN, TYR,
TYRP1, USP1, VCAM1, VDR, VEGFA, VIM, YWHAB
